Compound: PD170010
Species: Homo sapiens
Database: Probes & Drugs

Targets (10):
- BMX (BMX non-receptor tyrosine kinase): biochemical pActivity 7.92
- ERBB4 (erb-b2 receptor tyrosine kinase 4): biochemical pActivity 6.04
- ITK (IL2 inducible T cell kinase): biochemical pActivity 6.04
- BLK (BLK proto-oncogene, Src family tyrosine kinase): biochemical pActivity 8.08
- JAK3 (Janus kinase 3): biochemical pActivity 6.76
- BTK (Bruton tyrosine kinase): covalent; biochemical pActivity 8.81; cellular pActivity 8.8
- TXK (TXK tyrosine kinase): biochemical pActivity 7.72
- EGFR (epidermal growth factor receptor): biochemical pActivity 7.17
- TEC (tec protein tyrosine kinase): biochemical pActivity 6.74
- ERBB2 (erb-b2 receptor tyrosine kinase 2): biochemical pActivity 7.39
